# TSSC1-IT1

Organism: Homo sapiens
Source: miEAA, NPInter mature

microRNAs (1):
- hsa-miR-106a-3p
